Myosin III complex
Homo sapiens, Enrichr library Jensen COMPARTMENTS

Set type: proteins located in a subcellular compartment
Resource: http://compartments.jensenlab.org/

Genes (14):
MYO3A, ESPNL, CALM1, CALM2, BBS5, PTPA, MYL9, MYO3B, ESPN, MORN4, CALM3, STK24, RHO, PPP2CA
